Set: GOBP_REGULATION_OF_SPINDLE_CHECKPOINT
Species: Homo sapiens
Database: MSigDB 2026.2.Hs, GO biological process
Description: regulation of spindle checkpoint
Exact source: GO:0090231

Members (34):
- ANAPC15 (anaphase promoting complex subunit 15)
- AURKB (aurora kinase B)
- AURKC (aurora kinase C)
- BIRC5 (baculoviral IAP repeat containing 5)
- CCNB1 (cyclin B1)
- CDCA8 (cell division cycle associated 8)
- CDK5RAP2 (CDK5 regulatory subunit associated protein 2)
- DUSP1 (dual specificity phosphatase 1)
- DYNC1H1 (dynein cytoplasmic 1 heavy chain 1)
- DYNC1I1 (dynein cytoplasmic 1 intermediate chain 1)
- DYNC1I2 (dynein cytoplasmic 1 intermediate chain 2)
- DYNC1LI1 (dynein cytoplasmic 1 light intermediate chain 1)
- DYNLL1 (dynein light chain LC8-type 1)
- DYNLL2 (dynein light chain LC8-type 2)
- DYNLRB1 (dynein light chain roadblock-type 1)
- DYNLRB2 (dynein light chain roadblock-type 2)
- DYNLT1 (dynein light chain Tctex-type 1)
- DYNLT3 (dynein light chain Tctex-type 3)
- GEN1 (GEN1 structure-specific endonuclease)
- INCENP (inner centromere protein)
- KNL1 (kinetochore scaffold 1)
- LCMT1 (leucine carboxyl methyltransferase 1)
- MAD1L1 (mitotic arrest deficient 1 like 1)
- MAD2L1 (mitotic arrest deficient 2 like 1)
- MAD2L1BP (MAD2L1 binding protein)
- NDC80 (NDC80 kinetochore complex component)
- PRAP1 (proline rich acidic protein 1)
- PRP4K (pre-mRNA processing factor kinase PRP4K)
- SKA1 (spindle and kinetochore associated complex subunit 1)
- SKA3 (spindle and kinetochore associated complex subunit 3)
- TPR (translocated promoter region, nuclear basket protein)
- USP44 (ubiquitin specific peptidase 44)
- XRCC3 (X-ray repair cross complementing 3)
- ZWINT (ZW10 interacting kinetochore protein)
